Organism: Homo sapiens
Source: DisGeNET, all sources
Class: Finding

Score 0.1 to 0.3 (16):
GHRH, GHRHR, COL11A1, FGFR3, FGFR2, HLA-DRB1, KCNJ6, POR, SH3BP2, SOX9, CDK13, GNE, CLASP1, BTNL2, ZSWIM6, RNU4ATAC

Disease: Upper airway obstruction
UMLS: C0740852
